# ubiquitin-dependent protein catabolic process via the C-end degron rule pathway

Organism: Sus scrofa
Source: Gene Ontology annotations
Aspect: biological process
Evidence codes: IBA biological aspect of ancestor; IEA electronic annotation

The chemical reactions and pathways resulting in the breakdown of a protein or peptide covalently tagged with ubiquitin, via the DesCEND (destruction via C-end degron) pathway. In the DesCEND pathway, C-terminal residues (C-end degrons) in substrates are recognized by Cul2-RING and Cul4-RING E3 ligases, whereupon the substrates are linked to ubiquitin and then delivered to the proteasome for degradation. C-end degrons can be present in full-length proteins, truncated proteins or proteolytically cleaved forms.

Genes annotated directly (2):
- CUL2 (cullin 2): involved in, IBA
- ELOB (elongin B): involved in, IBA

Genes annotated directly: involved in, IEA (11):
RBX1, KLHDC1, FEM1A, FEM1C, APPBP2, FEM1B, KLHDC2, KLHDC3, KLHDC10, A0A8D0P6A0, TRPC4AP

Identifier: GO:0140627
Synonyms: DesCEND
Parent terms: is a proteasome-mediated ubiquitin-dependent protein catabolic process
